Gene set: SNG-M
Species: Homo sapiens
Database: Harmonizome dataset GDSC Cell Line Gene Expression Profiles
Set type: cell line
Association: gene-cell line associations by differential expression of gene across cell lines
Measurement: gene expression by microarray

High expression (126):
- PAFAH2 (platelet activating factor acetylhydrolase 2)
- SKAP1 (src kinase associated phosphoprotein 1)
- ACOT9 (acyl-CoA thioesterase 9)
- RASIP1 (Ras interacting protein 1)
- RPF1 (ribosome production factor 1 homolog)
- FASTKD2 (FASTK mitochondrial RNA regulator 2)
- OTUD4 (OTU deubiquitinase 4)
- FAS (Fas cell surface death receptor)
- MFAP1 (microfibril associated protein 1)
- DRG1 (developmentally regulated GTP binding protein 1)
- KATNA1 (katanin catalytic subunit A1)
- NYX (nyctalopin)
- TRIAP1 (TP53 regulated inhibitor of apoptosis 1)
- AIMP1 (aminoacyl tRNA synthetase complex interacting multifunctional protein 1)
- AFG2B (AAA ATPase AFG2B)
- CHUK (component of inhibitor of nuclear factor kappa B kinase complex)
- NAA10 (N-alpha-acetyltransferase 10, NatA catalytic subunit)
- ZNF702P (zinc finger protein 702, pseudogene)
- CHIC2 (cysteine rich hydrophobic domain 2)
- EXOSC5 (exosome component 5)
- SDAD1 (SDA1 domain containing 1)
- RETSAT (retinol saturase)
- PRKRA (protein activator of interferon induced protein kinase EIF2AK2)
- MALT1 (MALT1 paracaspase)
- DNAJB9 (DnaJ heat shock protein family (Hsp40) member B9)
- METTL5 (methyltransferase 5, N6-adenosine)
- GADD45A (growth arrest and DNA damage inducible alpha)
- QTRT2 (queuine tRNA-ribosyltransferase accessory subunit 2)
- SNAPC5 (small nuclear RNA activating complex polypeptide 5)
- TSC22D1 (TSC22 domain family member 1)
- HMOX2 (heme oxygenase 2)
- GPN2 (GPN-loop GTPase 2)
- MAGEB2 (MAGE family member B2)
- MORC4 (MORC family CW-type zinc finger 4)
- KITLG (KIT ligand)
- ELK3 (ETS transcription factor ELK3)
- CDKN1A (cyclin dependent kinase inhibitor 1A)
- JUN (Jun proto-oncogene, AP-1 transcription factor subunit)
- DDX21 (DExD-box helicase 21)
- ISCU (iron-sulfur cluster assembly enzyme)
- SERTAD2 (SERTA domain containing 2)
- ACOT13 (acyl-CoA thioesterase 13)
- TNFRSF10B (TNF receptor superfamily member 10b)
- BIRC2 (baculoviral IAP repeat containing 2)
- CAMTA2 (calmodulin binding transcription activator 2)
- HRH1 (histamine receptor H1)
- COPS5 (COP9 signalosome subunit 5)
- INSIG2 (insulin induced gene 2)
- RPP14 (ribonuclease P/MRP subunit p14)
- TAF13 (TATA-box binding protein associated factor 13)
- CLCF1 (cardiotrophin like cytokine factor 1)
- MRPL2 (mitochondrial ribosomal protein L2)
- PAQR5 (progestin and adipoQ receptor family member 5)
- EMC8 (ER membrane protein complex subunit 8)
- OXSM (3-oxoacyl-ACP synthase, mitochondrial)
- COPZ1 (coat protein complex I subunit zeta 1)
- EIF1B (eukaryotic translation initiation factor 1B)
- KLHL18 (kelch like family member 18)
- PGGT1B (protein geranylgeranyltransferase type I subunit beta)
- FHIT (fragile histidine triad diadenosine triphosphatase)
- EIF2B2 (eukaryotic translation initiation factor 2B subunit beta)
- FBXO3 (F-box protein 3)
- RPL23AP7 (ribosomal protein L23a pseudogene 7)
- WDR74 (WD repeat domain 74)
- NGDN (neuroguidin)
- TNFRSF10D (TNF receptor superfamily member 10d)
- IFRD1 (interferon related developmental regulator 1)
- RNF111 (ring finger protein 111)
- ABCE1 (ATP binding cassette subfamily E member 1)
- ZNF91 (zinc finger protein 91)
- ANKRA2 (ankyrin repeat family A member 2)
- MMP7 (matrix metallopeptidase 7)
- GNL3 (G protein nucleolar 3)
- POLR2K (RNA polymerase II, I and III subunit K)
- PRKAB1 (protein kinase AMP-activated non-catalytic subunit beta 1)
- ASCC3 (activating signal cointegrator 1 complex subunit 3)
- HDDC2 (HD domain containing 2)
- MRPL18 (mitochondrial ribosomal protein L18)
- RABEPK (Rab9 effector protein with kelch motifs)
- PSMD14 (proteasome 26S subunit, non-ATPase 14)
- RFK (riboflavin kinase)
- EIF5A (eukaryotic translation initiation factor 5A)
- TTC4 (tetratricopeptide repeat domain 4)
- OGFRL1 (opioid growth factor receptor like 1)
- CETN3 (centrin 3)
- GRSF1 (G-rich RNA sequence binding factor 1)
- WDR12 (WD repeat domain 12)
- ZBED2 (zinc finger BED-type containing 2)
- FIP1L1 (factor interacting with PAPOLA and CPSF1)
- FGD6 (FYVE, RhoGEF and PH domain containing 6)
- RAB9A (RAB9A, member RAS oncogene family)
- CLDN1 (claudin 1)
- PPP2CB (protein phosphatase 2 catalytic subunit beta)
- HIVEP1 (HIVEP zinc finger 1)
- KIFBP (kinesin family binding protein)
- CASP3 (caspase 3)
- HSPA13 (heat shock protein family A (Hsp70) member 13)
- STYXL1 (serine/threonine/tyrosine interacting like 1)
- TFB2M (transcription factor B2, mitochondrial)
- GORASP2 (golgi reassembly stacking protein 2)
- CAPN7 (calpain 7)
- ANAPC10 (anaphase promoting complex subunit 10)
- BMP6 (bone morphogenetic protein 6)
- TAF12 (TATA-box binding protein associated factor 12)
- BCAR3 (BCAR3 adaptor protein, NSP family member)
- KISS1 (KiSS-1 metastasis suppressor)
- BYSL (bystin like)
- CGRRF1 (cell growth regulator with ring finger domain 1)
- KLF6 (KLF transcription factor 6)
- MTA2 (metastasis associated 1 family member 2)
- TNFRSF12A (TNF receptor superfamily member 12A)
- KLHL12 (kelch like family member 12)
- PSMC5 (proteasome 26S subunit, ATPase 5)
- DNAJC10 (DnaJ heat shock protein family (Hsp40) member C10)
- MARCHF5 (membrane associated ring-CH-type finger 5)
- GTPBP2 (GTP binding protein 2)
- TNFRSF11B (TNF receptor superfamily member 11b)
- LRRC23 (leucine rich repeat containing 23)
- MTHFS (methenyltetrahydrofolate synthetase)
- KCNIP1 (potassium voltage-gated channel interacting protein 1)
- PRMT3 (protein arginine methyltransferase 3)
- BIRC3 (baculoviral IAP repeat containing 3)
- PSMD12 (proteasome 26S subunit, non-ATPase 12)
- SLC35F2 (solute carrier family 35 member F2)
- GHITM (growth hormone inducible transmembrane protein)
- BBS7 (Bardet-Biedl syndrome 7)

Low expression (293):
MARCKSL1, TRIP13, POU2F1, NUDT1, KIF11, TACC1, FANCI, KIF14, NDC80, GSTM4, UBAP2L, SHCBP1, HMGN5, ORC6, CNR1, AURKA, ARHGEF15, KCNMB3, TP53TG1, PCLAF, MSH3, PCOLCE2, CIT, CTSC, CENPF,
PPIH, CCNB2, BLM, DDX11, KIF4A, RSRC1, SCD, ZWINT, PBK, FOXM1, HMMR, ZC3H3, ASF1B, DLGAP5, DTL, FANCC, CCNB1, KIF20A, IFT70A, TRIM15, FBXO41, PSRC1, RAD51D, BIRC5, SUMO2,
CEP135, SPC25, ATF7IP, NSG1, WIPF1, CDC6, BUB1B, RARG, GPR85, PCYOX1L, NEK2, RACGAP1, HTATIP2, GPR137B, HCFC1, TOPBP1, SH3BGRL, MKI67, CEP112, DPYD, MAD2L1, RAD54B, ANK1, STIL, SMC4,
CCDC106, COLGALT2, PPY2P, DSCC1, CEP55, PSMC3IP, TPX2, VPS41, SMARCC2, CDCA8, PDS5B, KHDRBS3, RRM2, OAS1, CCNA2, CENPU, SQLE, VEGFB, OIP5, NME4, NXPE3, BRCA2, LTBP4, RRAGB, IPO9,
ARHGEF6, CHAF1A, AGBL2, TRAK1, NCAPG, ESPL1, BUB1, CARHSP1, SYCP1, GINS2, COL7A1, GFPT2, CENPN, SMC2, GTSE1, ST6GAL1, CCDC85B, TGFBRAP1, SCARB1, MED12, HLA-DMA, GPR135, PRIM2, NQO1, RAD51AP1,
CCDC91, IFT74, ZNF516, GNE, UBE2C, AURKB, MAGED1, GMPS, EHHADH, NCAPH, CUL4B, ASAP1-IT1, FOXN2, DBP, HLTF, PRC1, S100B, CDC20, COL8A2, SATB1, HAUS7, PTTG1, KLHL25, WNT5A, MPV17,
MAGEH1, MELK, CLPB, CCNE2, MORC2, GINS4, MPL, TOP2A, RBM12B, CDC45, H2AC18, DOK1, DIDO1, TACR1, SOCS7, ST3GAL1, SUMO4, SGK1, RNASE4, MYBL2, ZDHHC13, E2F1, MCM4, NNT, PTPN13,
VEGFC, SMG7-AS1, PIN1P1, CHD4, PMCH, RRAGD, MCM10, GGH, PRR11, AMPD3, ATOX1, TTK, SKIL, NUSAP1, VASH2, ARMCX5, SMAD5, KLF11, TCEAL9, TBKBP1, GNG11, SNN, ZNF440, ASPM, SHOX2,
SPAG16, HOXD4, HSPA1A, KIF15, RCN3, POLD1, CROT, KAT6A, TMEM53, INTS3, E2F8, SULT1A3, RAD51, SLC13A3, EPS15L1, ECSIT, SYT17, JAM2, PLXNA2, DST, SULT1C2, TRAF5, LY6G5C, ABCC2, XPO1,
PLPP2, DIRAS3, BARD1, OGFR, RPP25, MAN1A1, SPINK2, NUCB1, SETBP1, SPARC, ZNF267, R3HDM1, FEZ1, XRCC2, CD52, CBR3, MID1IP1, EIF3E, MCM5, ITGA2B, COG4, GPR153, SKIC3, COL1A1, DHRS2,
RECQL4, SLC9A8, BEX3, IL1A, MAPRE3, OSBP2, QPCT, CTSE, OLFML2A, SLC39A8, PEX26, TK1, TACC3, ITGB6, DGCR11, IGFBP6, KCTD17, TRIM45, BRAF, SPAG5, GYS1, HADH, PCNX1, LSS, MRE11,
HMGB2, MAP2K6, MYO9B, DNMT1, POLE2, GABPB1-IT1, RFC5, S100A9, NECAB3, MUTYH, MTNR1A, BASP1, MCM2, USF2, TRIM62, TIMELESS, NIPBL, NAV1
